Effector CD4+ T cell, Skin, Head And Neck Squamous Cell Carcinoma
Homo sapiens, CellMarker 2.0

Cell Ontology: CL:0001044
Papers: PD-L1 and ICOSL discriminate human Secretory and Helper dendritic cells in cancer, allergy and autoimmunity. Nature communications 2022 (PMID 35418195)
Tissue: Skin
Condition: Head And Neck Squamous Cell Carcinoma

Marker genes (3):
- CD4 (CD4 molecule): experiment (PMID 35418195)
- CD45RA: experiment (PMID 35418195)
- CD3: experiment (PMID 35418195)
